# dihydrolipoyllysine-residue glutaryltransferase activity

Organism: Canis lupus familiaris
Source: Gene Ontology annotations
Aspect: molecular function
Evidence codes: IEA electronic annotation

Catalysis of the reaction: N6-[(R)-dihydrolipoyl]-L-lysyl-[protein] + glutaryl-CoA = CoA + N6-[(R)-S8-glutaryldihydrolipoyl]-L-lysyl-[protein].

Genes annotated directly (1):
- DLST (dihydrolipoamide S-succinyltransferase): enables, IEA

Identifier: GO:0120571
Parent terms: is a acyltransferase activity, transferring groups other than amino-acyl groups
